Organism: Danio rerio
Source: Alliance of Genome Resources curated wild-type expression
Aspect: zebrafish anatomy

Genes expressed here (1):
- bglap: (Juvenile:Days 30-44, immunohistochemistry) PMID:16458082

Structure: mesethmoid bone
Median unpaired cartilage bone that ossifies as a perichondral lamellae ensheathing the nasal septum anterodorsally and laterally (Harrington, 1955). In adult D. rerio, the center of the mesethmoid remains cartilaginous (Cubbage & Mabee, 1996). The mesethmoid meets the supraethmoid dorsally, the lateral ethmoids posterolaterally, and the vomer and parasphenoid ventrally in synostoses. Anterolaterally the mesethmoid meets the preethmoids in synchondroses.
Identifier: ZFA:0000323
Synonyms: ethmoid bone
Parent terms: is a endochondral bone; part of olfactory region; part of chondrocranium; part of neurocranium
